Factor: SIRT1 (sirtuin 1) (part 2 of 4)
Species: Homo sapiens
Database: GTRD 20.06
Method: at least one ChIP-seq meta-cluster of the factor in the promoter, -1000 to +100 bp from the transcription start site

Bound genes, continued:
MLXIP, LOC105373346, ENSG00000231417, E2F3, GPS1, NADK2, DUX4L17, VRK3, AC008761.1, HSF1, AC112693.3, OR7G3, ZNF415, ZNF576, HIPK2, SLC9A1, NTRAS, SLC16A3, SYCE2, DIP2C, AC003991.1, GRIK5, RPL30, TCF7L2, DEPDC5,
CIART, ENSG00000234761, SPRR2F, AC021755.3, VIPR2, AL162258.2, GARIN1A, ESR1, MIR200C, DLG5, TRBV6-3, HBP1, SPTB, ANKRD20A11P, PAK2, TRBV4-2, NYAP1, MCRIP1, CCDC9B, MARF1, LEPROT, INTS9, LOC124901355, MMP16, AP001267.2,
ENSG00000279460, PRDX5, SELENOH, AC103702.1, PNP, PDCD11, AC011676.1, RNF223, PHF12, PRPF31, TACR2, ZNF253, CCDC194, RCN3, FLOT1, EPHB1, UBE3B, SH2B2, KDM8, AC012073.1, MRPS14, ENSG00000276412, NPB, ENSG00000283208, ARPIN-AP3S2,
IKBKB, SULT2B1, SPOCD1, RNU6-826P, KCNN4, H2AC1, CYP27A1, IGFL1, FAM222A-AS1, SRL, ENSG00000231827, AP000842.1, AC106782.5, RPL24, AC022898.2, ENSG00000248138, CDSN, SPRTN, KDM2B, GPR26, CBLB, TNFAIP1, SEC16A, ENSG00000128438, ZNF746,
TMBIM1, ODAD2, KIFBP, ZNF592, RNU6-45P, PROKR2, LINC01692, CABIN1, MLLT10, TUBB2B, ENSG00000279504, KIAA1614, RNU4-80P, ESRRA, ARF4, AC020907.4, AC007938.1, RND1, EXOG, ZNF566-AS1, MIR326, ENSG00000211682, CHKB-CPT1B, SLK, YTHDF3,
STAT5A, H2AC13, MCRIP2, SLITRK3, FAM184B, ASB2, METTL21A, SNRPA, L3MBTL1, ENSG00000250968, C1QL4, LRP5L, PEA15, PHF14, ENSG00000270412, FLAD1, ENSG00000253553, PRDM11, TBC1D31, AGPS-DT, SMYD4, TP53, DCAF12L1, AC147651.3, KLHDC7B,
MIR8079, PHYHD1, CBARP, PARN, TMTC4, MIR6826, GNG8, CNOT4, MARK4, FGF5, AP006333.1, MIR593, TCP10L, SLC26A11, ENSG00000253258, EFHD2, ENSG00000267662, MIR6783, SLC12A5, ENSG00000279426, ARL8A, RNF25, RNF227, NUDT10, TTLL7,
TEX264, CARD14, LMF2, RABL3, NDUFA3, PTGER1, ENSG00000276460, SLC68A1, CUEDC2, KIRREL2, ASL, EPHA1, TRAJ24, ENSG00000226853, AL357936.1, SLC66A3, PACSIN1, BRD4, RAP1GAP2, BPIFB2, UBE2Z, ENSG00000213539, CCDC137, DCDC2C, MRPL49,
MIR6851, KRT8, CNP, EML1, ENSG00000280363, AL121987.1, TLN2, C8orf74, SLC27A3, ENSG00000259236, C19orf81, MCOLN2, ENSG00000236261, GALNT3, ACOX3, ZNF79, ITGAV, CHMP1A, ARFGAP1, YBX1, TRBV7-7, H3-4, ENSG00000249012, GRK4, HLA-DOA,
CRHR2, FBXL9P, GSE1-AS1, SAP30BP-AS1, PCDH7, ENSG00000220139, CD63-AS1, DMRTA2, ZNF260, SGSM2, DMBT1L1, NOP2, SLC34A1, LCNL1, ENSG00000230201, ARHGEF2, ENSG00000260669, PROX1-AS1, AC019349.1, MCAM, MIR205HG, CDKN1A, OR2A14, GDF10, ENSG00000268729,
AC131235.3, IGHJ4, ENSG00000255442, ASS1P14, ENO1, LOC400622, ENSG00000230051, SYNJ2-IT1, ARHGEF25, SMC1A, MYO5B, SNORD2, USP11, ENSG00000280016, LINC00661, SKAP1, MBP, CFL1P8, TP53I11, INPP4B, AC011479.3, LOC124902013, ACTG1P14, TMEM234, EBF4,
RAB11B-AS1, MAP3K12, SLC35B1, OXNAD1, TMEM175, SFTPB, NCF4, GCSAML, XKR6, TMEM198B, AL161668.2, ARNT2, ENSG00000238049, DHDDS, KMT5C, HOXB9, CRYGN, SFTA2, AP006333.2, FRS3, CDADC1, AC005225.1, SNU13, ENSG00000174403, PSG8,
MIR301B, HES7, ENSG00000278909, IPO4, RINL, AC091271.1, STPG1, ENSG00000251635, TPMT, ENSG00000215381, RNU1-30P, ENSG00000254027, BACE1, LGR6, GREP1, AC010542.4, ODAD1, USO1, IGHVII-62-1, TOP6BL, HELLS, RN7SL468P, ENSG00000236312, CD6, AC017083.1,
SPACDR, LGALS13, GDI2, SEMA5B, NXPH4, KCNC4, FBXW11, COX7A2L, AC022144.1, ENSG00000225234, SOX9-AS1, LCMT1-AS2, AC078880.4, LINC01252, DHX38, ENSG00000267417, HLA-DMB, BRME1, LOC102723878, MIR6877, ENSG00000278922, ZNF570, MAGED2, RNF213, ZSWIM9,
TMEM143, ENSG00000261514, MAP3K20-AS1, WDR97, HBEGF, CD19, NRBP2, NOP35P1, LINC01451, LRRC32-AS1, RAD9A, TTLL3, MIR1910, CNTNAP4, CTH, PAN2, MEI1, TBXAS1, AC245884.9, ZNF331, SLC13A4, CLDN11, PLK1, ATP9B, LMO3,
FBP1, ENSG00000277171, ENSG00000205488, CDHR1, CILP2, MTX1, AL450468.1, FBXO27, PSMB7, RPL26, ENSG00000229407, RFTN1, ATP6V0B, ENSG00000111671, CENPP, GRIP2, ABRAXAS2, SLC2A4RG, ENSG00000254183, LBX1-AS1, JOSD2, ENSG00000259533, MPPED2, ARHGAP44, TMEM120A,
AC025271.4, SLC44A2, XPNPEP1, RBSN, LDLRAP1, MPO, ENSG00000214297, ANO1, AC079313.2, NQO2, CLNS1A, EPS8L2, ADGRL3, HDAC11, MYO10, ERAP1, ZSCAN5A-AS1, SNORD115-7, NDRG4, RNF4, SNORD35B, RAF1, TCF19, ERV3-1, ENSG00000196295,
ADAMTS16-DT, SIGLEC16, AL096814.1, CPT2, GNS, SORCS1, PLAT, IFITM2, RAET1G, AC005089.1, RPPH1, ITGA2B, RN7SL842P, LINC01559, RGS3, RALGDS, GSTO2, MTND3P8, DLGAP4, GRAMD1B, TMX2, E2F4, GRIN2B, ZC3H12D, GNRHR2,
BACE1-AS, MIR4706, ENSG00000232115, AC018521.7, AIFM3, RNA5SP79, TNFRSF1B, DNAJC18, PRSS30P, SLC12A3, CYP4A27P, USP7, ENSG00000251550, TENT4A, LMTK1, MIR1193, MCHR1, TCOF1, RNF212, ENSG00000225712, ENSG00000280158, ENSG00000198580, ENSG00000248275, MIR4302, CPQ,
DENND5B-AS1, WDR27, ZNF662, PPP2R5C, PPP1R1A, VSIG10, MIR4418, IARS1, EIPR1, RAN, PDXK, LIF-AS2, DOCK6, AL137127.1, SNRPA1-DT, RPS6KA1, KLF7, ENSG00000250346, TMEM39A, MT-ND6, AC105393.2, OBP2B, GAS6, KBTBD8, RAB5A,
AL109954.1, AGAP2-AS1, ATP5MK, SLC75A1, ENSG00000275480, ECHDC2, ENSG00000259555, TRARG1, ENSG00000267881, GABRB3, TUBB7P, ENSG00000280893, ENSG00000258744, TANGO6, SPIDR, FFAR1, LOC284788, AKR1B1, DIO3OS, TRAPPC3, TSSK4, DNAI2, ENSG00000259316, AC135178.6, CYCSP5,
ZNF667, MRPL20-AS1, SNORD115-15, ENSG00000229162, MORN1, AUTS2, IFNAR1, LAD1, THTPA, RAD51B, OOEP, ENSG00000274381, C2CD2, ENSG00000235663, XXYLT1, ZNF682, GINM1, HTR3A, CLDN5, MCMBP, LYPD5, ENSG00000237301, TNNC1, ZBTB4, NRXN2,
MXD1, ENSG00000236054, LOC124904963, ENSG00000239510, TRIM28, VSTM2A, LINC02122, ENSG00000260233, LINC00689, ENSG00000259832, AC111149.2, SMARCD3, ENSG00000182109, RNA5SP244, AC099676.1, AC004847.1, DPP7, ENSG00000251209, RANBP1, TMEM164, MIR3131, ENSG00000273618, AC073508.3, AC022167.2, LRRN4,
MAPKBP1, RNA5SP55, TAAR4P, NFKBIB, PUDPP3, CDH3, ZNF454, APOBEC3A, EPB41L3, ATP6V0D1, MAP4K1, COL16A1, TNFRSF18, PKP4, RABAC1, AICDA, PODNL1, AL162431.1, C20orf144, L3MBTL4-AS1, CRYBB2P1, MIR4527HG, ENSG00000273025, LINC02685, ETS1,
TOGARAM1, TMX2-CTNND1, CDK5, ENSG00000258957, TTLL11, FLNC, AL034548.1, PKN2, FAM187A, AC018552.3, ZNF740, NTAQ1, MIR877, RPL31P28, SPOUT1, IGLVV-66, TFRC, PRRC2B, ENSG00000223646, SH2D6, LRRN2, NUP93, MIR25, MECP2, ENSG00000224679,
AC009097.3, GABBR2, AC007423.1, ENSG00000253266, TMEM204, C2CD3, MT-TT, RBP1, WHSC1L2P, BAP1, TMEM53, FAM151A, AIF1, ENSG00000187172, LOC105379178, ZNF526, AC002128.1, C17orf113, ISX, CYP51A1-AS1, ENSG00000266050, ENSG00000283229, LINC03011, PADI2, EFNA5,
RN7SKP72, TMEM178B, TOX4, CCNDBP1, SATB1, ENSG00000213536, AC008667.4, TSN, MAPKAPK3, CENPT, RBM33, CABP4, HCCS-DT, AC079384.1, RDH10-AS1, NKD2, ENSG00000258739, TPM4, ENSG00000266256, HIPK4, PPT2, TSPAN18, ENSG00000269243, FADS2, QRICH1,
AC011472.3, ENSG00000283141, ENSG00000276089, MIDN, TOGARAM2, CA13, PLD6, WFDC1, CRYBA2, NT5DC4, ERN1, SZT2, EN1, NDUFB2, MCCD1P1, SIRT7, SLC30A7, MYLK, BIN3, SRRM3, DBN1, ARMCX2, ALG12, CALCOCO1, NEB,
AKR1E2, MAPRE2, ANKFY1, ENSG00000232081, IGHD3-3, ENSG00000229358, ITPK1-AS1, CYB5R3, MPPE1, C1QTNF4, RPS4XP10, HOXA-AS3, EXOC3L1, NR1H3, MIR5100, LCN10, AP002807.1, ENSG00000245385, CHRND, MIDEAS, MIR4729, SPAG7, WDR86-AS1, IL9RP6, ENSG00000275130,
IMPDH1, TAX1BP1, ENSG00000259349, SYP-AS1, PLEKHA6, AFMID, TONSL, POU2F3-AS1, DNAAF10, GARNL3, PSTPIP1, NOP56, ADAMTS19, CBX7, FITM1, LOC101927839, FLCN, ENSG00000228286, SMARCD1, IL6, SNRNP200, ENSG00000260932, CRTC1, ZNF641, ENSG00000250091,
ENSG00000253290, PA2G4, ITGAE, FNDC5, ENSG00000272677, AMMECR1L, RN7SL51P, KSR2, FOXP4-AS1, RETREG2, AP002358.1, KLHL22, PSMB6, CRX, ENSG00000250156, GPR3, FBXL22, IGLV4-3, PPP1R16A, EPHA2, CYP4F12, CCDC154, CELSR2, VILL, BEST2,
CCNY, MAPRE3, AC139100.1, SNHG29, KATNB1, AC007375.3, MIR3939, NRP2, CTRB2, FTH1P10, GALNT9, HSPG2, AL021707.5, FOXJ1, RN7SKP46, OR2P1P, AOC3, THEM6, ESAM-AS1, ATCAY, LZTR1, PLA2G4E, ENSG00000224079, SPIN2P1, SIGLECL1,
RNF220, DENND2A, FBXL15, RPP21, TMEM203, PRKCD, SBK3, SLC39A11, PNPLA8, AC017048.2, PANK3, GPR35, ENSG00000279481, RNU6-1265P, ENSG00000236939, FBLN2, SYN3, CALCP, FAM131A, RNF207, NGB, UAP1L1, PRPF40B, ENSG00000260007, SHISAL2A,
ENSG00000233966, ANKRD17-DT, ZNF19, AC074194.1, POLK, GGA1, AL596087.3, LRRFIP2, RN7SL860P, ZNF706, KIAA1210, ENSG00000259569, CABP7, CEP164, CANT1, CHD6, PP2D1, CDC42SE2, OR2B11, PLK3, MTND4P10, GPNMB, LPCAT4, CYP2D8P, AK2,
AC008808.1, SIDT2, RNASEK-C17orf49, ENSG00000250114, LFNG, CPSF4, AJ009632.1, LINC01872, IGHJ6, SNORC, CORO7-PAM16, ADCY5, LINC02525, UBIAD1, ENSG00000262133, CSTP2, RN7SL45P, RNF167, AC209154.1, STK24, RNU1-151P, OR4D2, PCDHGC4, ENSG00000238285, ENSG00000198106,
ENTPD3-AS1, ZNF426-DT, ENSG00000262561, AC069079.1, SMIM29, AC087623.2, BRD9, SLC47A2, SLC20A2, TMSB4XP4, AC027307.3, SLC17A6, LINC00856, LOC124900285, ENSG00000229559, PRMT7, AC009656.1, FBXO10, AC015909.3, SLC8A3, LINC02963, AL713866.1, AC008734.2, VPS33B-DT, CDC42EP4,
PPT2-EGFL8, ZFR2, ENSG00000213262, TMEM121, CMARR, SMASR, TAT, AC078852.2, FADS6, APCDD1, ENSG00000234771, ESYT3, NHERF2, SLC23A3, NADK, GUK1, NDUFS7, KCNA4, ZNF528, APH1A, CDRT4, KCNMA1, PSENEN, ARAP1, OTOP1,
NUP133, PRSS35, NPAS4, NIPAL3, SLC6A4, TVP23CP3, AC000067.1, ACSM1, MYBBP1A, APBA2, GALK1, SOCS4, TMEM44, VCP, GOLGA2, NANS, VARS2, KIF17, FFAR2, IGF2BP1, ENSG00000276388, TRIM66, LINC00934, TOM1, SLC8A1,
ENSG00000234159, RNA5-8SP5, TLCD2, AL583722.1, SCAI, RNU6-921P, MIR1301, MRPL51, MEA1, PRMT2, CFAP119, LUZP4P1, ZNF558, MSTO1, PLAU, ENSG00000279608, SPHK1, ZFAND2A-DT, ENSG00000279010, TOX3, ZDHHC5, AC012339.1, SLC26A9, CDC42BPB, DNAJA3,
ENSG00000213016, ENSG00000255085, GLI2, CLN8, ENSG00000218596, PPP1R10, IL12B, BSDC1, GALNT15, TBC1D17, ENSG00000176510, ENSG00000279142, RNF182, FKBP4, MPP7, TRAK1, GSG1L, CRYBB3, LAIR2, AC068790.9, POLR3F, ENSG00000280086, MZF1, PLEKHH3, DGKQ,
ENSG00000268279, AC024619.1, PNPLA3, PTPRS, ENSG00000228043, VPS16, TIMMDC1, TMEM106C, SEPTIN4, BRF1, SDC3, HERC1, AGGF1, ZNF205, MYRF, FITM2, FAM228B, PRKAR1B, CLN6, MSH5-SAPCD1, CCL3L3, PRAC1, LRSAM1, ENSA, BRD3,
PPM1B, AC006435.3, RRAGC-DT, HIF3A, PIP5K1C, AC020612.3, AL033379.1, KRABD5, LOC105370409, TUBGCP2, RING1, BLTP3B, PGLS, DLX4, PCDH1, AC004597.1, ANKRD53, TNFRSF13C, ENSG00000278305, AC007193.2, GLT8D1, ENSG00000233902, ENSG00000230290, ENSG00000235280, TET2,
IL6ST-DT, GRM8, RBM11, GRM4, FAM20A, PTGES2, ABCB9, ENSG00000226356, IGHJ5, UCMA, FOXP4, ZIK1, ETV6, FAM239C, PCSK4, PAMR1, VKORC1, ADAMTS10, ENSG00000237499, ACSF3, ENSG00000277469, AC091153.4, AC020928.2, MTCO3P12, GRB2,
MFSD2B, ENSG00000236349, ASRGL1, ADIG, THBS3, ZNF385C, OCEL1, LINC02930, ENSG00000228804, TRUB2, CCNE1, ENSG00000236890, HLA-DPA1, AC106738.1, ENSG00000242686, AC090220.1, PABPC4L, CFAP184-OT1, GRIA1, EPN3, SLC22A11, AP003419.3, ENSG00000226636, POLR1G, ENSG00000279814,
GRIN2A, ENSG00000236200, MTDH, MYL3, PHF19, CACNA2D4, AC124301.1, AC121338.1, RPH3AL, ENSG00000250900, ENSG00000244560, CD247, RUFY3, ENSG00000171714, TSSK2, KLF15, ENSG00000243981, LOC100507384, RNU6-850P, AL391119.1, PRXL2B, GTPBP3, SECTM1, TPSG1, HDAC6,
ENSG00000266009, PLEKHA4, ZSCAN9, BEAN1, AEBP2, ENSG00000253889, AC005614.1, NREP, FTH1P6, ZNF528-AS1, KRT15, TCEA3, SIT1, MIR136, AC008735.2, LOC105372441, NUB1, EIF2B5, MIS18BP1, AC092162.2, ALKBH5, BGLAP, COPS9, LAT, ENSG00000205018,
HOTAIR, HCG4P8, RPL7AP14, MXD4, CALHM1, ARHGAP25, C1QL2, TSPAN32, AC034187.1, SDHB, ENSG00000236714, DPM2, PPP6R2, ELAC2, LTC4S, CCDC180, PRODH2, TMEM72-AS1, CCN5, MIR6746, PSG5, PIP4P1, WHRN, GRIPAP1, FBXL6,
TREML4, IVD, SLC13A3, HPCAL1, KIF1C, SIRT2, OTOA, ENSG00000272662, EYA3, C17orf75, NOMO2, CHKB, RASIP1, RIDA, ZSCAN5A, KLK12, ARHGAP9, NOTCH2P1, PIWIL3, ENSG00000237026, RNA5SP446, QRICH2, WDR86, MIR9-1HG, THAP2,
TMEM259, AC011455.1, BPHL, NOL3, CCHCR1, FMNL1, S100A16, CDH15, MICU2, NSMAF, KLHL28, HYOU1, TEF, MCM2, LRRC14, ENSG00000214646, MLYCD, ADORA1, TRAF2, SMARCE1P1, KRTAP10-11, PDP2, SMOC2, C19orf84, CDC42EP3,
MIR642A, FAM13C, AC073094.1, UCKL1, PPIAP10, ERRFI1, PBX2, ENSG00000120709, FIGNL1, STYXL2, ENSG00000250603, SUSD1, DUX4L34, FAM227B, TRMU, PHF21A, LOC100506405, SCNN1B, AC005306.1, TTK, PRR5, MESTIT1, EFTUD2, AC025280.1, GTF2F2,
MMP20-AS1, LINC00868, ZBTB17, ATF4, RHOH, LINC01287, RN7SKP231, PTPRT-AS1, CLDN10, ELMO1-AS1, ENSG00000250568, TMEM70, AC111182.1, SRRM2, TSPAN5, TMEM116, PRDX4, SNF8, CCDC183, CRNKL1, TYW1, PPP6R1, AC023421.2, DHX58, LINC02753,
AC020663.2, LINC02985, DYSF, FDXR, AQP1, AC008750.5, TRPC5, ENSG00000279629, DVL2, CYB561, HTR1E, LRRC37A6P, CIB2, SHFL, ENSG00000225640, ENSG00000276048, TSHZ1, PLPP4, MFGE8, MRPS5, SLX4, RN7SL156P, LINC00886, ENSG00000231100, MID2,
ENSG00000223353, UMODL1, KALRN, LINC02014, SLC4A8, AL662844.3, AHNAK, ZNF767P, NMUR2, TMEM248, ZMIZ2, IGHD3-16, SETDB1, ENSG00000204011, LINC02706, COX8C, ENSG00000236519, ENSG00000260441, LOC105373352, ENSG00000271222, ISLR2, INMT, DNHD1, CYP26A1, LIM2,
LARP7P1, DDX5, MT-TG, ENSG00000279243, ENSG00000142539, UNC13B, RN7SKP22, BRD7P1, ENSG00000279372, NDUFB11, MBL1P, PPFIA4, CCDC63, NIN, VEGFB, OPRM1, GTPBP1, SARS2, NXF1, ENSG00000225513, ENSG00000262248, THOP1, RNU6-1251P, CPNE2, PAGR1,
RPS15A, IL18BP, LINC02633, MAP7D1, FIBCD1, PRSS23, IQSEC1, AMDHD2, ENSG00000235050, ENSG00000158747, ATP5PD, POLD4, GPRC5B, CD59, IRF9, TRAPPC14, CES2, CD96, SUSD4, APBB2, SLC38A8, CERS2, ZCCHC14, GPIHBP1, LINC03078,
PPP1R13L, LIMD1, GML, ENSG00000258017, CXCL5, HGSNAT, ENSG00000270252, ENSG00000273137, DELE1, MAFK, ENSG00000232487, ATXN7L1, MIR455, FIBP, HINFP, TNS1-AS1, ENSG00000250756, ENSG00000256790, RAB2A, HLA-F-AS1, ASIP, BICDL1, AC099508.1, ENSG00000235084, ATOH8,
RASGRF2, EPB41, MAZ, HDAC3, LOC105375844, ONECUT3, TPO, ENSG00000239293, ENSG00000158169, KCNQ1, ARF3, BCDIN3D-AS1, HACL2, ADGRF5P1, SNRPF-DT, KCNK16, CHMP5, EXPH5, SYT3, ENSG00000258446, IQANK1, SNORA50B, UBA52, MIR3661, GOLGA7B-DT,
ENSG00000267241, AC018541.1, KRTAP5-1, REEP3, ENSG00000227432, DPP4, ZFYVE28, HAPLN1, GMIP, LILRA2, MARK2, SRGAP3-AS2, AL139123.1, PROSER1, DDX39A, UPK1A, ENSG00000279906, EFCAB11, ENSG00000259799, CD72, MT-TQ, IL17RE, SMPD2, DBI, RAB40B,
HTR1A, METTL25B, SHISA7, ENSG00000276397, BRMS1, EFCAB10, ARL6IP6, WDR91, GAN, NDUFB8, NCOA2, LRRC4C, RSPO4, ENSG00000270729, PLCH1, SH3GL3, AL442128.2, AC040169.3, LOC105379342, PAFAH1B1, FMNL1-AS1, PHACTR1, ENSG00000272647, CD79B, PTGIR,
TAMALIN, INPPL1, LOC100131041, SPRYD7, LHFPL4, DCP1A, ZFYVE26, MIR3124, MIR6892, LINC02593, GJB1, DSE, KRTAP10-1, PCDH8, UQCR11, DLK2, LRRC20, AC063919.1, KCNIP1-AS1, LHX6, PNKD, AC022154.1, NTRK3, DGCR2, XRCC1,
MIR6782, NSUN2, VASH2, FLNB, LOC105372066, SUCLG2-DT, ZYX, ENSG00000279676, PRR12, LINC00654, ENSG00000257359, AL353658.2, SLC13A2, ZP1, FN3KRP, ANAPC16, MIR889, ENSG00000225931, TNXB, ATAD2, NBPF1, ENSG00000244717, DNAH14, ST6GALNAC2P1, ENSG00000232118,
LOC124901075, RAB43, AC007389.5, TCL1B, MIR6803, ZNF665, NAXE, INSYN2A, RNU6-1305P, BRSK1, ACTN3, CDK19, DNMT3A, ENSG00000225521, SOX13, AJUBA, ENSG00000235062, LRRC41, ST7L, LOC124900275, ENSG00000279767, PAIP2, CUBNP2, ENSG00000253234, HMCN2,
PSMD13, TCF3, CLIC4, STIL, TIMM50, FMO2, ENSG00000238045, LTB4R, CYP2B6, U2AF2, KCND3, MIR149, ENSG00000279803, SGSM3, RUSC1, ATP6V1B1, ATF6B, ENSG00000255730, TRIM29, CD164L2, ENSG00000279069, LINC00487, CYP4F3, TMX3, HCG22,
AC137579.1, ENSG00000230294, Z82243.1, CD86, ENSG00000271888, ENSG00000273512, TRPM4, PPIEL, ENSG00000261723, IGDCC3, PFKM, TGFBI, STMN2, DCTD, LINC01502, NPHP4, AC009108.2, FYN, QTRT1, FAM220A, HADH, MIR432, PTPRVP, LRCOL1, ZBP1,
LEMD2, Z93930.3, MED28P6, CYP2T3P, E4F1, AC010485.1, COL11A2, ENAHP1, ZSWIM7, BNIP3P1, DNM2, SYNPO2L, PARVA, DGKA, OR10H2, ENSG00000263154, AC138028.6, ENSG00000275437, RAB26, ENSG00000280734, CTSE, WFDC3, DAXX, CYTH1, SPINT1,
SNORD115-31, LINC01013, ENSG00000279617, OBSL1, DNAJC22, MORN5, CNMD, FERMT3, ENSG00000270842, ENSG00000182621, KCNJ3, C18orf63, HIBCH, AC008667.3, ACADM, ADAMTS4, PWP1, IGSF8, FXYD2, GRB10, RGS10, LINC00922, PUS10, MAP3K7, ENSG00000248105,
MAP4K2, MTMR3, MIR4531, MIR3185, PPP2R2B, LINC01629, AC009720.1, TRIM39, KIRREL3, MTCYBP35, LOC105370792, TRBV9, FAM178B, RFT1, VSIG10L, AC127521.1, AL121757.2, TC2N, MNX1-AS2, RNU6-604P, CIMIP1, ENSG00000233216, FBXO17, C5orf47, ENSG00000250666,
KRT82, ENSG00000279631, SLC67A1, TAF15, NUP85, C1RL, AC022558.2, RFPL2, ENSG00000259347, TMEM95, FAM53B-AS1, HEATR4, RPL29P2, QTGAL, FNBP4, CACTIN, MAGEB4, ENSG00000239569, RABGEF1P1, ZNF814, XXYLT1-AS1, ENSG00000257582, AQP5-AS1, EFCAB6, LOC442225,
CLIC3, ASGR2, LRRC31, ARVCF, ODAD3, LINC02537, DCTPP1, LOC110467522, OAZ1, CCBE1, ENSG00000279986, MIR154, ZNF141, PCGF1, ENSG00000257319, PRAC2, ENSG00000254765, RNASEK, MAMSTR, LRRC45, SHD, EXOC3, PITPNB, KCNB1, GM2A,
TM7SF2, POLR3E, ENSG00000225813, ZNF7, CRACD, AF064858.3, VRTN, INCENP, ZNF831, COMMD7, ENSG00000273272, GCAT, ZNF804B, MIR4690, PIK3CB, PDIA6, HIF1AN, LINC01565, HTR1B, SNORD116-9, EIF5A, SERGEF, BX640514.1, ENSG00000223774, IL15,
PLA2G4E-AS1, ABCD4, SLC24A4, DNAAF11, AC008686.1, GAS7, TMEM107, CCL22, MCC, SIGLEC6, LINC01097, AC009509.4, WT1-AS, ENSG00000271495, CTDSPL, FOXRED1, LTBP1, IL4I1, POLD2, ARF1, ZC3H3, PEX1, PPRC1, OAZ2, RNVU1-3,
MEGF8, ENSG00000258887, CCK, RAB11FIP4, MIR3155A, LINC01717, GPR162, IL11RA, AC093458.1, THOC6, LOC105371735, SMARCE1, ENSG00000249406, TRAPPC10, EDDM13, LAMC3, KANSL2, DLGAP1, EIF2AP4, SIX3-AS1, ENSG00000232080, STK10, MIR3646, ENSG00000283176, PLA2G2A,
TADA2A, PEX13, WNT5A, LZTS3, SLC5A2, PSMA5, ENSG00000268847, CORO7, DCAF12, MIR6736, AC092634.4, AC015917.2, NKAPL, CST1, ABCC10, RRBP1, MNMIP1, BHLHA15, CNTNAP2, ENSG00000267990, ENSG00000272459, ILRUN-AS1, SRSF1, CD22, LOC101928392,
ARSG, CATIP, MRPL24, RABEP1, ENSG00000233328, HMOX2, RFC5, CEP131, AC002056.2, PYCR3, C8G, TFAP4, IL11, AC138028.5, LOC107985640, ANKRD42, DCTN3, CCDC163, TTYH1, LINC01619, CACNB3, TESC, ILF2, NCSTN, GPR146,
KCNT1, COL5A1, ZNF667-AS1, ZNF557, IVNS1ABP, S100PBP, AURKB, MTHFSD, PPM1N, ENSG00000233780, SERPINA1, SQLE, SYNE4, HOXB7, MIR1470, ENSG00000225365, CMIP, SLCO3A1, SLC19A1, TIGD3, MINK1, AP005131.7, SNORD57, PBX1, ATP8B3,
RTN4, ELP1, MICOS10-DT, ENSG00000272259, TSPAN15, TEAD1-AS1, AP1G2, SLURP1, CLPTM1L, ENSG00000239641, NECAB2, RN7SL263P, SPTBN2, DCUN1D3, UGT3A2, SPACA6, ARMC3, PCP4, PRDM12, RNU6-558P, UBA52P9, PIGV, AC091488.1, STK11IP, PRCP,
LOC105370024, AP003718.1, CCAR2, AP1M2, ENSG00000273340, RN7SL823P, PPP1R18, CDAN1, PRMT5, LINC01699, EEPD1, AP002856.3, MIR4324, FAM13A, ENSG00000279752, ENSG00000237864, BMERB1, RANBP17, KIFC1, KRTAP16-1, FSCN2, CD4, MIR6825, AMANZI, Metazoa_SRP,
NOD2, RRAD, ABTB1, CDC123, CHD3, LINC02071, PLEKHA7, STXBP2, ABCA4, ZNF83, CYP24A1, MEGF6, FOXH1, DHRS4L2, SLC35G2, TGFBR1, ENSG00000233684, MIR10B, NSG1, ENSG00000237042, UNC93B1, AURKC, EIF4G1, EBF1, TSPAN4,
AC073862.1, AL844908.2, ARID3A, POLR1C, SLC22A8, AL592431.2, RBIS, ENSG00000266994, STXBP3, LMNB2, DIP2A, EPB42, SNORA63, TMPRSS4, ZNF790, CD248, UQCRC1, CASQ1, AC011471.2, SP8, COL4A3, ENSG00000255292, CRY2, NPHS1, PLXNB1,
NINJ2-AS1, CALD1, ADCY7, RGS14, LOC124900339, PIH1D1, MARVELD1, NUP214, POR, LOC105371200, ABHD1, ENSG00000280359, TFAP2A, FAF2, LINC03066, TMUB1, SLITRK5, DYNLRB1, TFIP11, ENSG00000271853, RAPGEF5, TNK1, KIAA0513, CTAGE7P, ANKRD17,
AP3B2, ENSG00000272692, CPEB4, ENSG00000259580, LOC105372266, IGLL5, MED12, PLOD1, KATNIP, YARS1, TMPRSS9, RPL23AP1, AC104964.2, TRMT2A, FAM219B, ADGRL1, PARP3, UGDH-AS1, SLC12A4, SLC26A7, ERVK3-1, Z97653.1, IGHG1, HECW1, PIGS,
PCF11, FBXO44, KRTAP10-5, EGLN2, CSF3R, PDE4DIPP6, ADCYAP1R1, TPRXL, SMO, SINHCAF, MIR6781, TIMM8B, ENSG00000228481, DNAJB13, AC010632.1, DYNLL2, HDAC7, ENSG00000261303, DGKZ, LDB3, AC015871.4, CHKA, DCHS1, LYPD3, FGFR2,
LINC01104, MIR4697HG, LOC100287014, ENSG00000263787, GRAP2, VSTM5, CMTM2, MIR4530, GRIA3, GIMAP5, METTL13, AC011466.3, ENSG00000269516, NINJ1, ENSG00000279363, SLC49A3, GIPC2, TSPEAR, HDHD5, KRT13, UBE2L6, PSMD9, ENSG00000228903, IRGQ, IL36A,
GORASP1, MUC1, SP6, FAM221B, LAPTM5, CLIP2, NT5DC2, LCE3A, UEVLD, SMIM22, ENSG00000280143, CHD5, NUCB1-AS1, JAG1, MIP, ZNF600, ACTR1B, ENSG00000250409, INHA, ENSG00000267557, PIGF, POP1, ENSG00000220745, SCGB1D1, LRRC4,
NAP1L5, AC007950.2, GUSB, IL6ST, ADA2, LOC124905134, ZNF569, BNIP3P14, CLU, CCNC, LINC02954, TSHZ2, ENSG00000237728, NME2, ENSG00000241439, ITIH3, FAAP100, LIMCH1, RETSAT, ENSG00000270411, LRIG1, ENSG00000236491, ACMSD, FNDC1-IT1, CCDC78,
MTND6P4, ATP1B2, ENSG00000223746, TBC1D22A, NIF3L1, AZU1P1, P2RX4, TEDC1, CACNA1F, MYO15A, FAM237B, GABBR1, BNIPL, NFATC1, CORO6, NSUN4, UBC, FGD3, RNU5E-6P, AC244517.12, MIR589, PRSS36, AC005224.1, ENSG00000279269, ITGB1BP1,
UBE2D4, STAMBP, VCAN, MIR96, DMBT1, IGLV3-17, MIR4632, POU2AF3, C22orf46P, ZNRF3, H4C5, USP35, ENSG00000276570, RN7SL868P, RNU6-926P, ENSG00000267598, ATP5PDP1, LINC01015, MUC4, ENSG00000268750, ENSG00000267432, PTPRF, OLFML3, SPRR5, ENSG00000265316,
ATP13A4, GABRB2, CHI3L1, LOC124900264, ENSG00000279428, MRPL43, LINC02611, RNU7-127P, CASP14, AP002815.1, RAB11A, ENSG00000215447, PXN, CKAP4, ZSCAN2, BIVM, NPHP3-ACAD11, RNU6-220P, ENSG00000263435, LINC01291, ERI2, ENSG00000259781, PHF1, NANOS3, RNU7-94P,
EFNB3, PRSS3, CPN2, ENSG00000214743, ENSG00000270919, LOC105371079, RNF41, AKT1, PTPN5, CLK3, AC133065.1, GRK5, ARHGEF16, PCNX3, IGHD1-14, LINC00917, TRPV3, CARMIL2, GPSM1, AL390718.1, MYZAP, RASAL2, ENSG00000253920, ENSG00000254453, PKP4-AS1,
PRSS21, TIMM10B, LINC02709, LUC7L2, NPR3, OR8A1, RFX4, DLX2-DT, ANPEP, YWHAZ, OLIG2, PPP3CA-DT, AC020658.5, UBA1, DPP9, TUFM, ENSG00000273189, BCAN-AS2, HAUS8, PTH1R, MAF1, PLD3, FAM193B, OSM, KCTD15,
LRRC4B, SNRNP25, SNORD116-1, ENSG00000229539, LINC00239, MARCHF10, AC117498.1, TTC28-AS1, IGHD6-19, TMTC1, AL033528.2, IGLV3-25, STK36, FAM174B, AP002383.2, TIE1, RN7SL499P, WNK2, SCGB1A1, ENSG00000215478, ZNF445, AMN, ZER1, CASP10, ALKBH3,
ATP13A2, LAMTOR4, H2BC3, FRMPD2, STKLD1, THSD4, HAUS1, ENSG00000255155, AC096920.1, LOC283038, ENSG00000225632, ARHGAP23, MTND4LP5, AC097381.3, ENSG00000271086, LOC100887072, NXN, MIR4262, SAC3D1, GTF2IRD1, AL109923.1, CS, RASL10A, ZNF581, CFAP46,
KLHL29, KRT75, PIDD1, LINC00662, AL022322.2, RHOQ, SYBU, CHST8, C15orf40, BGN, REX1BD, KCNA1, PIP4K2C, SYNCRIP, CLSTN3, MMP17, FUS, RPS25, TYK2, TUB-AS1, CUZD1, LTBP4, CCN3, HAGH, IGLVI-70,
ENSG00000120341, ENSG00000224885, CABP1-DT, LINC00619, C15orf62, SCLY, ENSG00000261680, PADI1, XTBD1, ENSG00000255035, MTA2, ANTKMT, ENSG00000229046, LIN52, ENSG00000232668, POLH, STBD1, TMEM253, AC134508.1, FP325330.3, LOC100130121, ENSG00000228829, TBCB, AP2B1, TMEM269,
EFNA1, PCDH15, ENSG00000231031, AC067960.1, MIR219A1, DCSTAMP, ARPC3, DPF3, TRIP12, TLCD3B, CLIC5, ENSG00000235121, CIMIP5, CHD4, ENSG00000260608, ENSG00000166104, PPM1F, ABR, LOC100533670, SCAF1, GIPR, FAIM2, SAP25, LINC02846, DEFB127,
ANKRD24, NOVA2, ENSG00000240219, SLC12A9, IRF7, ERICH1, PRDM8, STING1, AL020994.3, FAM167A-AS1, ENSG00000267360, RCC2, KRT83, PMEL, LRRC3B, OMA1, SPHK2, RN7SL41P, MST1, BCL2L11, IL6-AS1, AC093334.1, INKA2, FUT1, AC009495.3
